Organism: Homo sapiens
Source: Gene Ontology annotations
Aspect: molecular function
Evidence codes: IEA electronic annotation; NAS non-traceable author statement

Genes annotated directly (2):
- SRSF10 (serine and arginine rich splicing factor 10): enables, NAS PMID:11684676
- SRSF12 (serine and arginine rich splicing factor 12): enables, NAS PMID:11684676

Genes annotated directly: enables, IEA (6):
LUC7L, RBM39, SON, SRSF1, SRSF5, U2AF1

GO term: RS domain binding
Binding to an RS domain of a protein; RS domains are usually highly phosphorylated and characterized by the presence of arginine (R)/serine (S) dipeptides. The RS domain promotes protein-protein interactions and directs subcellular localization and, in certain situations, nucleocytoplasmic shuttling of individual SR proteins. They also play a role in splicing.
Identifier: GO:0050733
Parent terms: is a protein domain specific binding
